ETS1
Homo sapiens, miEAA, miRTarBase mature

microRNAs (58):
- hsa-miR-1-3p
- hsa-miR-10a-5p
- hsa-miR-1202
- hsa-miR-1228-3p
- hsa-miR-125b-5p
- hsa-miR-144-3p
- hsa-miR-145-5p
- hsa-miR-155-5p
- hsa-miR-181a-5p
- hsa-miR-181b-5p
- hsa-miR-181c-5p
- hsa-miR-181d-5p
- hsa-miR-1825
- hsa-miR-193b-3p
- hsa-miR-199a-5p
- hsa-miR-19a-5p
- hsa-miR-19b-1-5p
- hsa-miR-19b-2-5p
- hsa-miR-200b-3p
- hsa-miR-200c-3p
- hsa-miR-208a-3p
- hsa-miR-221-3p
- hsa-miR-222-3p
- hsa-miR-2276-3p
- hsa-miR-23b-3p
- hsa-miR-30c-5p
- hsa-miR-31-5p
- hsa-miR-324-5p
- hsa-miR-329-3p
- hsa-miR-346
- hsa-miR-362-3p
- hsa-miR-3680-3p
- hsa-miR-377-3p
- hsa-miR-3972
- hsa-miR-4262
- hsa-miR-4288
- hsa-miR-4328
- hsa-miR-450b-5p
- hsa-miR-4643
- hsa-miR-4666b
- hsa-miR-4772-3p
- hsa-miR-4776-3p
- hsa-miR-499a-5p
- hsa-miR-5003-5p
- hsa-miR-5006-5p
- hsa-miR-5011-3p
- hsa-miR-506-3p
- hsa-miR-507
- hsa-miR-543
- hsa-miR-557
- hsa-miR-570-3p
- hsa-miR-584-3p
- hsa-miR-632
- hsa-miR-654-3p
- hsa-miR-7852-3p
- hsa-miR-8064
- hsa-miR-8485
- hsa-miR-9-5p
